Gene list: spinal cord patterning (GO:0021511)
Species: Danio rerio
Database: FishEnrichr library GO Biological Process GeneRIF Predicted zscore
Set type: genes predicted for the term from their co-expression with genes already linked to it

Genes (97):
- ajuba (ajuba LIM protein)
- akt2 (AKT serine/threonine kinase 2)
- amotl2a (angiomotin like 2a)
- aqp8a.1 (aquaporin 8a, tandem duplicate 1)
- atp1a2a (ATPase Na+/K+ transporting subunit alpha 2a)
- atp2a1 (ATPase sarcoplasmic/endoplasmic reticulum Ca2+ transporting 1)
- cad (carbamoyl-phosphate synthetase 2, aspartate transcarbamylase, and dihydroorotase)
- cav1 (caveolin 1)
- cav3 (caveolin 3)
- cdh2 (cadherin 2, type 1, N-cadherin (neuronal))
- cdh5 (cadherin 5)
- cemip2 (cell migration inducing hyaluronidase 2)
- chrnd (cholinergic receptor nicotinic delta subunit)
- cldn5a (claudin 5a)
- col18a1a (collagen type XVIII alpha 1 chain a)
- col4a5 (collagen type IV alpha 5 chain)
- col4a6 (collagen, type IV, alpha 6)
- dlc (deltaC)
- dld (deltaD)
- dtnba (dystrobrevin, beta a)
- dusp6 (dual specificity phosphatase 6)
- egfl7 (EGF like domain multiple 7)
- ehd1b (EH domain containing 1b)
- eng (endoglin)
- epas1b (endothelial PAS domain protein 1b)
- epha4a (eph receptor A4a)
- ephb4a (eph receptor B4a)
- ephb4b (eph receptor B4b)
- ewsr1a (EWS RNA binding protein 1a)
- fabp2 (fatty acid binding protein 2, intestinal)
- fbn3 (fibrillin 3)
- foxc1a (forkhead box C1a)
- frem1b (Fras1 related extracellular matrix 1b)
- frem3 (Fras1 related extracellular matrix 3)
- gamt (guanidinoacetate N-methyltransferase)
- gas6 (growth arrest specific 6)
- gli2b (GLI family zinc finger 2b)
- greb1 (growth regulating estrogen receptor binding 1)
- heg1 (heart development protein with EGF like domains 1)
- hmcn2 (hemicentin 2)
- hoxb4a (homeobox B4a)
- hoxc9a (homeobox C9a)
- hspg2 (heparan sulfate proteoglycan 2)
- iars1 (isoleucyl-tRNA synthetase 1)
- igf2b (insulin like growth factor 2b)
- igf2bp1 (insulin like growth factor 2 mRNA binding protein 1)
- inppl1a (inositol polyphosphate phosphatase like 1a)
- jam3b (junctional adhesion molecule 3b)
- kdr (kinase insert domain receptor (a type III receptor tyrosine kinase))
- kdrl (kinase insert domain receptor like)
- krt8 (keratin 8)
- lamb1a (laminin subunit beta 1a)
- ldb3a (LIM domain binding 3a)
- mef2ca (myocyte enhancer factor 2ca)
- meis1b (Meis homeobox 1 b)
- meis3 (myeloid ecotropic viral integration site 3)
- mmp15b (matrix metallopeptidase 15b)
- mybpc2b (myosin binding protein Cb)
- myh10 (myosin, heavy chain 10, non-muscle)
- mylpfa (myosin light chain, phosphorylatable, fast skeletal muscle a)
- myo18aa (myosin XVIIIAa)
- myo18ab (myosin XVIIIA b)
- myo1b (myosin IB)
- myo1cb (myosin Ic, paralog b)
- ngs (notochord granular surface)
- nme2b.2 (NME/NM23 nucleoside diphosphate kinase 2b, tandem duplicate 2)
- notch1b (notch receptor 1b)
- pard6gb (par-6 family cell polarity regulator gamma b)
- pdlim7 (PDZ and LIM domain 7)
- pgk1 (phosphoglycerate kinase 1)
- plod1a (procollagen-lysine, 2-oxoglutarate 5-dioxygenase 1a)
- ppp2r3a (protein phosphatase 2, regulatory subunit B'', alpha)
- prpf8 (pre-mRNA processing factor 8)
- rab11a (RAB11a, member RAS oncogene family)
- rapsn (receptor-associated protein of the synapse, 43kD)
- rhoua (ras homolog family member Ua)
- rock2a (rho-associated, coiled-coil containing protein kinase 2a)
- rpl5a (ribosomal protein L5a)
- smyd1a (SET and MYND domain containing 1a)
- smyd1b (SET and MYND domain containing 1b)
- smyhc1 (slow myosin heavy chain 1)
- sox18 (SRY-box transcription factor 18)
- sox7 (SRY-box transcription factor 7)
- stac3 (SH3 and cysteine rich domain 3)
- tmod4 (tropomodulin 4 (muscle))
- tp53bp2a (tumor protein p53 binding protein, 2a)
- trim63a (tripartite motif containing 63a)
- trpv4 (transient receptor potential cation channel, subfamily V, member 4)
- unc45b (unc-45 myosin chaperone B)
- vclb (vinculin b)
- vdac2 (voltage-dependent anion channel 2)
- vgll4b (vestigial-like family member 4b)
- vim (vimentin)
- yap1 (Yes1 associated transcriptional regulator)
- ybx1 (Y box binding protein 1)
- zbtb16a (zinc finger and BTB domain containing 16a)
- zeb1b (zinc finger E-box binding homeobox 1b)
